# regulation of eye photoreceptor cell development

Organism: Drosophila melanogaster
Source: Gene Ontology annotations
Aspect: biological process
Evidence codes: IMP mutant phenotype

Any process that modulates the frequency, rate or extent of eye photoreceptor development.

Genes annotated directly (1):
- tinc (tincar): involved in, IMP PMID:15654626

Further genes annotated to more specific terms (11):
neur, Mbs, Kr-h1, pAbp, N, csw, Nct, mbt, Dlip3, sty, oc

Identifier: GO:0042478
Synonyms: regulation of eye photoreceptor development
Parent terms: is a regulation of photoreceptor cell differentiation; is a regulation of cell development
Regulates: regulates eye photoreceptor cell development
Child terms with annotated genes: positive regulation of eye photoreceptor cell development (2); negative regulation of eye photoreceptor cell development (3); regulation of compound eye photoreceptor development (11)
